# sclerenchyma

Organism: Homo sapiens
Source: Harmonizome dataset TISSUES Text-mining Tissue Protein Expression Evidence Scores
Set type: tissue
Association: protein-tissue associations from automated text-mining of biomedical literature
Measurement: association by text-mining

A protective or supporting tissue in higher plants composed of cells with walls thickened and often lignified. (BRENDA Tissue and Enzyme Source Ontology, BTO_0001222)

Genes (18):
- LSM4 (LSM4 homolog, U6 small nuclear RNA and mRNA degradation associated)
- ESYT1 (extended synaptotagmin 1)
- NLRX1 (NLR family member X1)
- COMT (catechol-O-methyltransferase)
- METTL13 (methyltransferase 13, eEF1A N-terminus and K55)
- GUSB (glucuronidase beta)
- ADH1A (alcohol dehydrogenase 1A (class I), alpha polypeptide)
- NR1H3 (nuclear receptor subfamily 1 group H member 3)
- AGPS (alkylglycerone phosphate synthase)
- BDKRB2 (bradykinin receptor B2)
- PTTG1 (PTTG1 regulator of sister chromatid separation, securin)
- MGAT5 (alpha-1,6-mannosylglycoprotein 6-beta-N-acetylglucosaminyltransferase)
- AOC3 (amine oxidase copper containing 3)
- CCR1 (C-C motif chemokine receptor 1)
- GSN (gelsolin)
- CTSC (cathepsin C)
- CASR (calcium sensing receptor)
- MNX1 (motor neuron and pancreas homeobox 1)
